# CDKN2AIP 20523734 ChIP-Seq CORTICAL Neurons

Organism: Homo sapiens
Source: Enrichr library ChEA 2022
Set type: target genes near binding peaks of a transcription factor in ChIP experiments
Resource: https://maayanlab.cloud/chea3/

Genes (96):
- CDK5RAP3 (CDK5 regulatory subunit associated protein 3)
- PPP1R15B (protein phosphatase 1 regulatory subunit 15B)
- PTPRS (protein tyrosine phosphatase receptor type S)
- IP6K2 (inositol hexakisphosphate kinase 2)
- CORO2B (coronin 2B)
- CAMK2N1 (calcium/calmodulin dependent protein kinase II inhibitor 1)
- DYRK2 (dual specificity tyrosine phosphorylation regulated kinase 2)
- NUDT7 (nudix hydrolase 7)
- PARS2 (prolyl-tRNA synthetase 2, mitochondrial)
- TM9SF1 (transmembrane 9 superfamily member 1)
- RBMX (RNA binding motif protein X-linked)
- GRIK4 (glutamate ionotropic receptor kainate type subunit 4)
- SLC7A2 (solute carrier family 7 member 2)
- CARF (calcium responsive transcription factor)
- NKX2-1 (NK2 homeobox 1)
- COPS5 (COP9 signalosome subunit 5)
- B4GALNT4 (beta-1,4-N-acetyl-galactosaminyltransferase 4)
- AARS2 (alanyl-tRNA synthetase 2, mitochondrial)
- MARK3 (microtubule affinity regulating kinase 3)
- SRPK2 (SRSF protein kinase 2)
- CHST8 (carbohydrate sulfotransferase 8)
- SHROOM3 (shroom family member 3)
- EIF4ENIF1 (eukaryotic translation initiation factor 4E nuclear import factor 1)
- SPON1 (spondin 1)
- NUDCD1 (NudC domain containing 1)
- EVI5L (ecotropic viral integration site 5 like)
- ARHGAP20 (Rho GTPase activating protein 20)
- GDF10 (growth differentiation factor 10)
- MAP3K3 (mitogen-activated protein kinase kinase kinase 3)
- CAMTA1 (calmodulin binding transcription activator 1)
- GPR108 (G protein-coupled receptor 108)
- SCRIB (scribble planar cell polarity protein)
- BZW1 (basic leucine zipper and W2 domains 1)
- SFI1 (SFI1 centrin binding protein)
- YWHAQ (tyrosine 3-monooxygenase/tryptophan 5-monooxygenase activation protein theta)
- FAH (fumarylacetoacetate hydrolase)
- CNOT3 (CCR4-NOT transcription complex subunit 3)
- ZMAT1 (zinc finger matrin-type 1)
- ACP1 (acid phosphatase 1)
- PIK3IP1 (phosphoinositide-3-kinase interacting protein 1)
- SLC8A3 (solute carrier family 8 member A3)
- MDGA2 (MAM domain containing glycosylphosphatidylinositol anchor 2)
- CACNG2 (calcium voltage-gated channel auxiliary subunit gamma 2)
- FHIT (fragile histidine triad diadenosine triphosphatase)
- BPHL (biphenyl hydrolase like)
- LIMK2 (LIM domain kinase 2)
- PIAS4 (protein inhibitor of activated STAT 4)
- SOS1 (SOS Ras/Rac guanine nucleotide exchange factor 1)
- TPM1 (tropomyosin 1)
- MAP4K4 (mitogen-activated protein kinase kinase kinase kinase 4)
- CROCC (ciliary rootlet coiled-coil, rootletin)
- ATP1A3 (ATPase Na+/K+ transporting subunit alpha 3)
- NUB1 (negative regulator of ubiquitin like proteins 1)
- DTX4 (deltex E3 ubiquitin ligase 4)
- IKBKE (inhibitor of nuclear factor kappa B kinase subunit epsilon)
- NT5M (5',3'-nucleotidase, mitochondrial)
- FBXL20 (F-box and leucine rich repeat protein 20)
- SYT1 (synaptotagmin 1)
- MORN1 (MORN repeat containing 1)
- PRKAR1A (protein kinase cAMP-dependent type I regulatory subunit alpha)
- AP1G1 (adaptor related protein complex 1 subunit gamma 1)
- TG (thyroglobulin)
- EPHA3 (EPH receptor A3)
- CALY (calcyon neuron specific vesicular protein)
- NDUFS8 (NADH:ubiquinone oxidoreductase core subunit S8)
- ANKRD54 (ankyrin repeat domain 54)
- TSPYL2 (TSPY like 2)
- SPOCK1 (SPARC (osteonectin), cwcv and kazal like domains proteoglycan 1)
- CDH5 (cadherin 5)
- SALL2 (spalt like transcription factor 2)
- NFXL1 (nuclear transcription factor, X-box binding like 1)
- ERG (ETS transcription factor ERG)
- POLR3G (RNA polymerase III subunit G)
- DSCAM (DS cell adhesion molecule)
- NCLN (nicalin)
- CYB5R3 (cytochrome b5 reductase 3)
- NPM1 (nucleophosmin 1)
- DNAJC7 (DnaJ heat shock protein family (Hsp40) member C7)
- MAML2 (mastermind like transcriptional coactivator 2)
- AJAP1 (adherens junctions associated protein 1)
- TRMT11 (tRNA methyltransferase 11)
- NSG2 (neuronal vesicle trafficking associated 2)
- TIMP2 (TIMP metallopeptidase inhibitor 2)
- FBXL18 (F-box and leucine rich repeat protein 18)
- EPHA6 (EPH receptor A6)
- DNAJC9 (DnaJ heat shock protein family (Hsp40) member C9)
- ITGB1BP1 (integrin subunit beta 1 binding protein 1)
- NCAM2 (neural cell adhesion molecule 2)
- PTPRE (protein tyrosine phosphatase receptor type E)
- FBXO36 (F-box protein 36)
- TOX (thymocyte selection associated high mobility group box)
- MUL1 (mitochondrial E3 ubiquitin protein ligase 1)
- SNTB2 (syntrophin beta 2)
- SRP68 (signal recognition particle 68)
- CEP57 (centrosomal protein 57)
- LY6H (lymphocyte antigen 6 family member H)

Study: PMID:20523734
